# gamt

Organism: Homo sapiens
Source: Harmonizome dataset GeneRIF Biological Term Annotations
Set type: biological term
Association: gene-biological term associations from literature-supported statements describing functions of genes
Measurement: association by literature curation

guanidinoacetate N-methyltransferase. The protein encoded by this gene is a methyltransferase that converts guanidoacetate to creatine, using S-adenosylmethionine as the methyl donor. Defects in this gene have been implicated in neurologic syndromes and muscular hypotonia, probably due to creatine deficiency and accumulation of guanidinoacetate in the brain of affected individuals. Two transcript variants encoding different isoforms have been described for this gene. Pseudogenes of this gene are found on chromosomes 2 and 13. [provided by RefSeq, Feb 2012] (NCBI Entrez Gene Database, 2593)

Genes (2):
- GAMT (guanidinoacetate N-methyltransferase)
- SLC6A8 (solute carrier family 6 member 8)
